Organism: Mus musculus
Source: Mouse Genome Informatics, Mammalian Phenotype annotations of single-gene genotypes

Genes whose perturbation gives this phenotype (3):
- Bmp4 (bone morphogenetic protein 4): Bmp4<tm1Blh>/Bmp4<+> PMID:11722794
- Foxe3 (forkhead box E3): Foxe3<dyl>/Foxe3<dyl> PMID:17064680; Foxe3<tm1Pca>/Foxe3<tm1Pca> PMID:17064680
- Sh3pxd2b (SH3 and PX domains 2B): Sh3pxd2b<nee>/Sh3pxd2b<nee> PMID:21282566

Phenotype: absent trabecular meshwork
absence of the pore-like structure surrounding the entire circumference of the anterior chamber through which aqueous humor circulates
Identifier: MP:0004224
Parent terms: is a abnormal trabecular meshwork morphology
